microRNA set: Long-term depression
Species: Mus musculus
Database: miEAA, KEGG mature

microRNAs (124):
- mmu-miR-346-3p
- mmu-miR-340-5p
- mmu-miR-743a-3p
- mmu-miR-467g
- mmu-miR-743b-3p
- mmu-miR-105
- mmu-miR-425-5p
- mmu-miR-674-5p
- mmu-miR-466n-3p
- mmu-miR-3064-5p
- mmu-miR-451a
- mmu-miR-302a-3p
- mmu-miR-1898
- mmu-miR-296-3p
- mmu-miR-466o-3p
- mmu-miR-495-3p
- mmu-miR-669m-3p
- mmu-miR-18a-5p
- mmu-miR-362-5p
- mmu-miR-692
- mmu-miR-324-3p
- mmu-miR-466c-3p
- mmu-miR-466q
- mmu-miR-1b-5p
- mmu-miR-34b-5p
- mmu-miR-541-5p
- mmu-miR-297b-5p
- mmu-miR-466d-5p
- mmu-miR-3086-3p
- mmu-miR-1960
- mmu-miR-298-5p
- mmu-miR-7b-5p
- mmu-miR-302d-3p
- mmu-miR-301b-3p
- mmu-miR-30e-5p
- mmu-miR-876-5p
- mmu-miR-181a-5p
- mmu-miR-694
- mmu-miR-185-5p
- mmu-miR-149-5p
- mmu-miR-345-3p
- mmu-miR-3110-5p
- mmu-miR-466d-3p
- mmu-miR-758-3p
- mmu-miR-7a-1-3p
- mmu-miR-466l-5p
- mmu-miR-3960
- mmu-miR-3090-5p
- mmu-miR-703
- mmu-miR-3085-3p
- mmu-miR-494-3p
- mmu-miR-466k
- mmu-miR-466m-3p
- mmu-miR-3473a
- mmu-miR-126a-5p
- mmu-miR-203-3p
- mmu-miR-378a-3p
- mmu-miR-297a-5p
- mmu-miR-29a-3p
- mmu-miR-669a-3-3p
- mmu-miR-742-3p
- mmu-miR-466n-5p
- mmu-let-7b-5p
- mmu-miR-1199-5p
- mmu-miR-223-3p
- mmu-miR-224-5p
- mmu-miR-592-5p
- mmu-miR-24-3p
- mmu-miR-19b-3p
- mmu-miR-190a-5p
- mmu-miR-466i-3p
- mmu-miR-362-3p
- mmu-miR-145a-5p
- mmu-miR-297b-3p
- mmu-miR-15a-5p
- mmu-miR-17-5p
- mmu-miR-3473c
- mmu-miR-3065-5p
- mmu-miR-3473d
- mmu-miR-9-5p
- mmu-miR-150-5p
- mmu-miR-1983
- mmu-miR-129-5p
- mmu-miR-706
- mmu-miR-1896
- mmu-miR-2183
- mmu-miR-669o-3p
- mmu-miR-466a-3p
- mmu-miR-5125
- mmu-miR-155-5p
- mmu-miR-741-3p
- mmu-miR-295-3p
- mmu-miR-466f-3p
- mmu-miR-1a-3p
- mmu-miR-669f-3p
- mmu-miR-1958
- mmu-miR-124-3p
- mmu-miR-133a-3p
- mmu-miR-466p-3p
- mmu-miR-302b-3p
- mmu-miR-329-3p
- mmu-miR-412-3p
- mmu-miR-669n
- mmu-miR-669a-3p
- mmu-miR-29b-3p
- mmu-miR-463-3p
- mmu-miR-7a-2-3p
- mmu-miR-125a-5p
- mmu-miR-1192
- mmu-miR-5116
- mmu-miR-466e-3p
- mmu-miR-143-3p
- mmu-miR-466b-3p
- mmu-miR-466i-5p
- mmu-miR-574-5p
- mmu-miR-291a-3p
- mmu-miR-134-5p
- mmu-miR-294-3p
- mmu-miR-26a-5p
- mmu-miR-136-5p
- mmu-miR-467f
- mmu-miR-297c-5p
- mmu-miR-882
- mmu-miR-5127
